# escherichia

Organism: Homo sapiens
Source: Harmonizome dataset GeneRIF Biological Term Annotations
Set type: biological term
Association: gene-biological term associations from literature-supported statements describing functions of genes
Measurement: association by literature curation

Genes (172):
ATP5F1B, BAX, BAIAP2L1, GADD45G, RHOA, S100A6, SPTA1, MUC4, METAP1, TLR2, S100A13, APP, ATP7B, G3BP1, RHOG, IQGAP1, HSPA5, HMOX1, POLN, UVRAG, JUN, UBA6, GAPDH, SLC4A1, CD55,
UNG, BECN1, COMT, KEAP1, BAIAP2, SERPINA1, SOCS3, EGFR, OLFM4, MUC7, RHOF, TRADD, ESR1, IL10, EP300, EGLN2, NCK1, UBA1, TLR4, HVCN1, TNFSF10, XDH, SYT16, G6PD, POLA1,
TRD, IL1B, LY96, MIR30C1, CFTR, DEFB1, TAB3, AICDA, UBE2L3, MMP9, DHFR, FH, MT2A, ADAR, HDAC6, CASP3, AKT1, BAK1, NEIL3, TNFRSF1A, STXBP2, UGCG, CD1C, PREPL, AS3MT,
ADORA2A, H2AX, CYP2C19, GDF15, ADD1, TLR5, RIGI, THBS1, TRG, GARS1, MMP10, ERBB2, TAB2, STAT1, CDC42, NFKB1, BCO2, NCOA4, RIPK3, AK4, CYP19A1, RHEB, PLG, AOX1, MUC2,
TNFSF13, RHOC, KCNH2, CAMP, EPB41, MUTYH, IFNG, CYP3A4, POLK, CAV1, RLN2, CXCL8, CD46, DUT, RPLP0, SMPD1, CHRNA7, OGG1, BSPH1, DMBT1, RPS6KA1, DMC1, TOB1, TMBIM6, PLA2G4A,
AHI1, TNF, BMP7, SLC16A1, SLC9A3, CNOT7, CCL2, AGER, CASP9, PARP1, APEX1, METAP2, IL6, CPS1, RYR2, HSP90B1, GPATCH1, DEFB4A, CD2AP, INPPL1, KMO, APIP, RND3, PAM, HINT1,
SFTPD, SMURF1, SLC10A2, CFH, TXNL4B, KRT18, NEXN, CFI, SPIN1, MMP14, USP14, SLC6A4, LTF, CD47, CASP8, MIR130A, APEX2, SLC7A5, STAT3, MUC17, RAD51, MUC3A
